microtubule polymerization
Schizosaccharomyces pombe, Gene Ontology annotations

The addition of tubulin heterodimers to one or both ends of a microtubule.

Identifier: GO:0046785
Synonyms: microtubule assembly
Parent terms: is a microtubule polymerization or depolymerization; is a protein polymerization; is a supramolecular fiber organization
Child terms with annotated genes: microtubule nucleation (10)
Aspect: biological process
Evidence codes: IBA biological aspect of ancestor; IEA electronic annotation

Genes annotated directly (2):
- alp14 (microtubule polymerase alp14): involved in, IEA; IBA
- dis1 (TOG/XMAP215 microtubule plus end tracking polymerase Dis1): involved in, IEA; IBA

Further genes annotated to more specific terms (9):
alp16, alp4, alp6, alp7, gfh1, gtb1, mod21, mto1, mzt1
